Organism: Mus musculus
Source: miEAA, GO Annotations indirect mature

microRNAs (7):
- mmu-miR-1931
- mmu-miR-3065-5p
- mmu-miR-328-3p
- mmu-miR-331-3p
- mmu-miR-486a-5p
- mmu-miR-486b-5p
- mmu-miR-5125

microRNA set: AIM2 inflammasome complex (GO:0097169)
